# PMC5923365 F1

Organism: Homo sapiens
Source: Enrichr library PFOCR Pathways 2023
Set type: genes read from a pathway figure of a published paper
Resource: https://pfocr.wikipathways.org/

Genes (21):
ARAF, ATM, BRAF, CBL, EGFR, FLT3, GRB2, JAK3, KRAS, MDM2, MTOR, NOTCH1, NOTCH2, NRAS, PTPN11, SH2B3, STAT2, STAT3, STAT4, TSC2, TYK2

Study: PMC5923365
